Organism: Homo sapiens
Source: miEAA, NPInter mature

microRNAs (12):
- hsa-miR-346
- hsa-miR-216a-3p
- hsa-miR-367-3p
- hsa-miR-3681-3p
- hsa-miR-25-3p
- hsa-miR-92b-3p
- hsa-miR-4770
- hsa-miR-6088
- hsa-miR-143-3p
- hsa-miR-668-3p
- hsa-miR-217-5p
- hsa-miR-542-3p

microRNA set: NDUFB2-AS1
